mRNA (adenine-N1-)-methyltransferase activity
Macaca mulatta, Gene Ontology annotations

Catalysis of the reaction: S-adenosyl-L-methionine + adenine in mRNA = S-adenosyl-L-homocysteine + N(1)-methyladenine in mRNA.

Identifier: GO:0061953
Parent terms: is a mRNA methyltransferase activity
Aspect: molecular function
Evidence codes: IEA electronic annotation

Genes annotated directly (2):
- TRMT61B (tRNA methyltransferase 61B): enables, IEA
- TRMT61A (tRNA methyltransferase 61A): enables, IEA
